Organism: Homo sapiens
Source: Enrichr library lncHUB lncRNA Co-Expression
Set type: genes whose expression correlates most with the named gene across public RNA-seq samples
Resource: https://amp.pharm.mssm.edu/lnchub/

Genes (100):
FANCM ZC3HAV1L CASP2 HELZ RPS6KA5 CSNK1G1 MIS18BP1 SASS6 SPDYE1 LYST NEMP2 MGA ZC3HAV1 PBRM1 HEATR1 SPDYE2B ELF1 TMPPE CHAMP1 SPDYE9 BRCA1 ADNP GNL3L EBLN2 NUTM2G
BLTP3A POLQ ARID1A PRP4K PROSER3 ARID2 MSH5 TSSK4 TTF2 TGFBRAP1 FAM186B MPHOSPH9 ZNF142 ARID1B KIF20B ZNF207 HCFC1 PHIP RBM14 CCDC15 SPDYE2 POU2F1 ZNF70 ATXN3 MYB
ARRDC5 SPDYE6 TTLL5 ZBED4 SPDYE3 MED12 ZNF852 ATAD5 TMEM185B USP48 ANAPC1 PRRC2C SRCAP UBAP2L MCM8 BTBD18 ZNF619 EP300 RBL1 SRRM2 SLC35E2A ATXN7L1 TAF4 SPDYE21 ZBTB34
NUP98 PRDM10 DCLRE1C TET3 HELB SPDYE16 KMT2D SPDYE5 CLSPN ASXL2 STK4 CYB5R5 PRR14L ZNF169 QTRT2 CNTRL CAD MRE11 POLR1A ALG10 RREB1 BPTF SMG1 DCAF17 DCP1A

Gene set: LINC01291
